# PD082075

Organism: Homo sapiens
Source: Probes & Drugs

Targets (4):
- JAK3 (Janus kinase 3): biochemical pActivity 6.25
- LCK (LCK proto-oncogene, Src family tyrosine kinase): biochemical pActivity 9.22
- KDR (kinase insert domain receptor): biochemical pActivity 7.82
- MAPK14 (mitogen-activated protein kinase 14): biochemical pActivity 6.96
